Asb6 (ankyrin repeat and SOCS box-containing 6)
Mus musculus, RegNetwork

Targets (3):
- Sertad1 (SERTA domain containing 1)
- Sh2b2 (SH2B adaptor protein 2)
- Ewsr1 (Ewing sarcoma breakpoint region 1)
